Transcription factor: MEF2C (myocyte enhancer factor 2C)
Species: Homo sapiens
Database: TransmiR v3, ChIP-seq

Level 1: binding at a predicted promoter (207):
hsa-mir-10395 hsa-mir-10396a hsa-mir-10396b hsa-mir-10398 hsa-mir-10401 hsa-mir-107 hsa-mir-1181 hsa-mir-1204 hsa-mir-1206 hsa-mir-1207 hsa-mir-12119 hsa-mir-12136 hsa-mir-1234 hsa-mir-1244-2 hsa-mir-1249 hsa-mir-1282 hsa-mir-1284 hsa-mir-1296 hsa-mir-1302-10 hsa-mir-1302-3 hsa-mir-1343 hsa-mir-141 hsa-mir-146a hsa-mir-146b hsa-mir-151a
hsa-mir-153-2 hsa-mir-15a hsa-mir-16-1 hsa-mir-1825 hsa-mir-191 hsa-mir-193b hsa-mir-1976 hsa-mir-200c hsa-mir-2115 hsa-mir-223 hsa-mir-23a hsa-mir-23b hsa-mir-24-1 hsa-mir-24-2 hsa-mir-27a hsa-mir-27b hsa-mir-3117 hsa-mir-3124 hsa-mir-3128 hsa-mir-3140 hsa-mir-3141 hsa-mir-3142 hsa-mir-3143 hsa-mir-3150b hsa-mir-3158-2
hsa-mir-3173 hsa-mir-3183 hsa-mir-3190 hsa-mir-3194 hsa-mir-320b-2 hsa-mir-33b hsa-mir-342 hsa-mir-3605 hsa-mir-3611 hsa-mir-3613 hsa-mir-3614 hsa-mir-3648-1 hsa-mir-3648-2 hsa-mir-3649 hsa-mir-3657 hsa-mir-365a hsa-mir-3686 hsa-mir-371b hsa-mir-3916 hsa-mir-3919 hsa-mir-3925 hsa-mir-3926-1 hsa-mir-3927 hsa-mir-3928 hsa-mir-3943
hsa-mir-3945 hsa-mir-422a hsa-mir-425 hsa-mir-4256 hsa-mir-4263 hsa-mir-4270 hsa-mir-4274 hsa-mir-4276 hsa-mir-4280 hsa-mir-4285 hsa-mir-4291 hsa-mir-4298 hsa-mir-4324 hsa-mir-4422 hsa-mir-4425 hsa-mir-4437 hsa-mir-4439 hsa-mir-4457 hsa-mir-4506 hsa-mir-4507 hsa-mir-4511 hsa-mir-4513 hsa-mir-4514 hsa-mir-4518 hsa-mir-4521
hsa-mir-4526 hsa-mir-4530 hsa-mir-4537 hsa-mir-4538 hsa-mir-4539 hsa-mir-4632 hsa-mir-4638 hsa-mir-4640 hsa-mir-4645 hsa-mir-4648 hsa-mir-4659b hsa-mir-4660 hsa-mir-4667 hsa-mir-4669 hsa-mir-4672 hsa-mir-4674 hsa-mir-4688 hsa-mir-4696 hsa-mir-4706 hsa-mir-4746 hsa-mir-4747 hsa-mir-4751 hsa-mir-4759 hsa-mir-4761 hsa-mir-4767
hsa-mir-4772 hsa-mir-4798 hsa-mir-4802 hsa-mir-5004 hsa-mir-5010 hsa-mir-5087 hsa-mir-5186 hsa-mir-5190 hsa-mir-5193 hsa-mir-5196 hsa-mir-548ae-2 hsa-mir-548at hsa-mir-548ay hsa-mir-548d-1 hsa-mir-548h-2 hsa-mir-548s hsa-mir-550b-1 hsa-mir-5572 hsa-mir-564 hsa-mir-5680 hsa-mir-5683 hsa-mir-5684 hsa-mir-5696 hsa-mir-5707 hsa-mir-5708
hsa-mir-584 hsa-mir-595 hsa-mir-603 hsa-mir-604 hsa-mir-6074 hsa-mir-6077 hsa-mir-6081 hsa-mir-612 hsa-mir-6124 hsa-mir-6132 hsa-mir-619 hsa-mir-621 hsa-mir-632 hsa-mir-646 hsa-mir-6501 hsa-mir-6508 hsa-mir-6514 hsa-mir-6515 hsa-mir-661 hsa-mir-6724-1 hsa-mir-6724-2 hsa-mir-6724-3 hsa-mir-6724-4 hsa-mir-6737 hsa-mir-6738
hsa-mir-6753 hsa-mir-6760 hsa-mir-6762 hsa-mir-6769b hsa-mir-6777 hsa-mir-6779 hsa-mir-6796 hsa-mir-6797 hsa-mir-6840 hsa-mir-6842 hsa-mir-6853 hsa-mir-6859-2 hsa-mir-6880 hsa-mir-7-1 hsa-mir-7-3 hsa-mir-7159 hsa-mir-759 hsa-mir-760 hsa-mir-7845 hsa-mir-7846 hsa-mir-7847 hsa-mir-7850 hsa-mir-7855 hsa-mir-8055 hsa-mir-8057
hsa-mir-8072 hsa-mir-8075 hsa-mir-8087 hsa-mir-9-3 hsa-mir-92b hsa-mir-938 hsa-mir-943

Level 2: binding at a promoter supported by high-throughput data (94):
hsa-mir-103a-1, hsa-mir-1205, hsa-mir-1236, hsa-mir-1278, hsa-mir-1288, hsa-mir-1914, hsa-mir-21, hsa-mir-2278, hsa-mir-2355, hsa-mir-29a, hsa-mir-29b-1, hsa-mir-30b, hsa-mir-30d, hsa-mir-3115, hsa-mir-3146, hsa-mir-3150a, hsa-mir-3153, hsa-mir-3157, hsa-mir-3177, hsa-mir-3179-1, hsa-mir-3179-4, hsa-mir-3610, hsa-mir-3654, hsa-mir-3655, hsa-mir-3662,
hsa-mir-4434, hsa-mir-4485, hsa-mir-4512, hsa-mir-4523, hsa-mir-4644, hsa-mir-4646, hsa-mir-4673, hsa-mir-4721, hsa-mir-4723, hsa-mir-4727, hsa-mir-4745, hsa-mir-4748, hsa-mir-4779, hsa-mir-4781, hsa-mir-5001, hsa-mir-5009, hsa-mir-5091, hsa-mir-5094, hsa-mir-5194, hsa-mir-548a-3, hsa-mir-548o-2, hsa-mir-558, hsa-mir-5695, hsa-mir-580, hsa-mir-591,
hsa-mir-593, hsa-mir-597, hsa-mir-599, hsa-mir-623, hsa-mir-625, hsa-mir-638, hsa-mir-641, hsa-mir-647, hsa-mir-6516, hsa-mir-664a, hsa-mir-6730, hsa-mir-6743, hsa-mir-6747, hsa-mir-6758, hsa-mir-6759, hsa-mir-6766, hsa-mir-6776, hsa-mir-6793, hsa-mir-6802, hsa-mir-6803, hsa-mir-6804, hsa-mir-6816, hsa-mir-6817, hsa-mir-6823, hsa-mir-6831,
hsa-mir-6835, hsa-mir-6844, hsa-mir-6847, hsa-mir-6848, hsa-mir-6849, hsa-mir-6850, hsa-mir-6859-3, hsa-mir-6878, hsa-mir-6889, hsa-mir-7111, hsa-mir-7160, hsa-mir-762, hsa-mir-7705, hsa-mir-7848, hsa-mir-8077, hsa-mir-875, hsa-mir-922, hsa-mir-937, hsa-mir-939
